Organism: Homo sapiens
Source: GeneSigDB
Tissue: Stem Cell
Study organism: Human
Platform: Custom cDNA Array
Source paper: PMID 15466185, Table41

Genes (12):
ADAMTS9, CCK, CLDN11, CLSTN2, MRPL3, MYLK, NECTIN3, PTPRG, RBP1, SCN5A, SERPINI1, SKIL

Signature: StemCell_Upender04_17genes
Table 4 Genes significantly altered in expression in DLD1 + 3 and located on chromosome 3 NOTE. For all of the genes in this table  the P value associated with the approximate z-test of the chromosome transfer clone expression ratio compared to the parental clone expression ratio was <0.0001. This table shows the summary of genes up- or down-regulated (>2.0 and <0.5  respectively) in the DLD1 + 3 cell line that reside on chromosome 3. The ratio value  chromosome map location  name  and description are given for each gene
